Bare Lymphocyte Syndrome
Homo sapiens, Enrichr library GeDiPNet 2023

Set type: genes associated with a disease
Resource: http://gedipnet.bicnirrh.res.in/

Genes (14):
RFXANK, RFX5, TFRC, TAP1, CIITA, TAPBP, TAP2, B2M, ZAP70, CD3D, JAK3, AK2, RFXAP, CD3E
